# chromosomal region

Organism: Homo sapiens
Source: Harmonizome dataset COMPARTMENTS Text-mining Protein Localization Evidence Scores
Set type: cellular component
Association: protein-cellular component associations from automated text-mining of biomedical literature
Measurement: association by text-mining

Any subdivision of a chromosome along its length. (Gene Ontology, GO_0098687)

Genes (763):
TERF1, H3-3A, H3-3B, KNL1, H3-7, CENPC, AURKB, ATM, TINF2, POT1, MIS12, SKA1, SKA3, CENPS, NDC80, TERF2, BUB1B, BCAS2, TERT, CENPB, NUF2, DKC1, H4C6, H4C16, H4C13,
H4C8, H4C15, H4C1, H4C2, H4C3, H4C5, H4C4, H4C12, H4C11, H4C9, H4C14, SKA2, CENPH, TP53, TNKS, CKAP5, CENPE, CTC1, INCENP, CENPF, H2AX, CBX5, NOP10, ATRX, CENPT,
NHP2, CENPA, SPC24, SUV39H1, BUB1, SPC25, ECEL1, PINX1, PPP1R7, MRE11, NUFIP1, ATR, LRWD1, RAD50, MYB, RTEL1, PRKDC, H3-5, ACD, BUB3, CENPN, CENPU, HMGB3, CENPQ, TFPI,
CENPW, EXO1, CENPL, PTER, TERF2IP, XRCC6, PLK1, DSN1, CHEK1, STAG1, SMARCA4, KIF2C, HSPA4, USB1, ESPL1, MIS18BP1, APTX, STRA13, TP53BP1, CBX3, C9orf78, SYCP3, NSL1, CDKN2A, WRN,
BRCA1, MTBP, ZNF827, RAD52, TNKS2, DCTN1, MTRF1, AURKC, ZW10, SMG6, CDC20, APRT, UBE2H, SGO1, HRAS, IGH, MLH1, PARP1, SMC5, ZSCAN4, HJURP, DNMT3B, SPO11, CGGBP1, SUV39H2,
CSNK1D, TRIP6, CDCA8, ZWINT, BIRC5, RB1, ZWILCH, DNMT1, ERBB2, EIF3A, LIG4, SLX4, MECP2, XDH, STN1, SMC6, PRC1, RAD21, HMBOX1, SGO2, NIPBL, RECQL4, SP140, RLIM, NBN,
GNL3, HNRNPA1, SMARCA2, CETN1, KIFBP, CDK1, PRKN, SMC2, LAX1, SUMO1, LPP, ZC3H12D, LRPAP1, TRIM66, CDC7, SRY, BRWD1, SMG1, RREB1, EPC1, ERCC6L, TOP2A, GNL3L, PTTG1, GABRA5,
H2AC20, H2AC18, H2AC19, USP22, KMT5C, PIF1, MAD2L1, DDX39A, HNRNPA3, SMC3, UBE2G1, DAXX, ASZ1, YARS1, DNMT3A, KIF18A, HIRA, ZNF33A, KIF11, CETN2, PTPA, ZNF37A, KDM4B, RAD51, NRAS,
FRMD6, STAG3, UBE2G2, BRDT, DBF4, ZNF33B, SKP1, BRIP1, ATRIP, DLGAP5, RANBP2, SMC1B, BTK, KIF2B, KIF2A, DNA2, KIF4A, RRM2, SPDL1, KRAS, PARP2, DCTN2, MAD2L1P1, GAR1, DICER1,
H2BC18, H2BC26, H2BC9, H2BC5, H2BC4, H2BC7, AGO2, H2BC1, WAPL, SERPINA6, CLASP1, CDKN1A, CDC14A, APPL1, NF1, CLIP1, SALL1, MPEG1, CCNB1, NUMA1, CHRNB1, TPX2, UPF1, TACC3, RAD17,
CSNK2A2, MTR, MSL2, DRC5, OR1J2, DDC, RGPD3, DDX11L8, TERB1, ZNF25, SUN1, RANGAP1, CTTNBP2, KNTC1, DDX11, MIR186, UHRF1, SUGT1, CCND1, CLPTM1L, KIF15, MAU2, HAUS6, AURKA, PGM1,
ADH1A, HIPK3, SAE1, SUMO2, MACROH2A1, RECQL5, DDX5, SNRPN, UMODL1, MACROH2A2, ZFY, PRG3, ORC1, H1-7, EDNRB, STAG2, RET, H2AJ, H2AC17, H2AC12, H2AC7, H2AC14, TOP1, H2AC11, H2AC4,
H2AC8, H2AZ2, REC8, NDUFA3, AHCTF1, MED26, H2AB1, KIF20A, H2AB2, MTAP, SPAG5, SNRNP70, PAFAH1B1, CRYBA1, SUMO3, ERCC4, PHB2, CNTNAP3, EGFR, MAML1, BIN2, DIAPH2, ZNF207, SHOX, PLK2,
TUBA1A, ESD, CDCA5, ZNF217, TEP1, TRIM17, PHF13, KRTAP9-3, MORF4L2, TSPY3, TSPY10, CLPTM1, DYNLT3, GLB1, LARGE1, ZNF703, NEK2, H3C6, H3C10, H3C3, ZNF222, OR5AC2, IL20RB, KLHL22, BOD1,
MAD1L1, NEIL3, SPIN2A, TRIP13, PLA2G6, TIGD3, PPP1R18, GLI4, CFAP92, TSBP1, MRPS18B, RAI2, ZNF320, H3C1, MEN1, IGLL1, NUP107, NCAPD2, SYCP1, NIPA2, BRCA2, MYC, OR6C3, CLASP2, ILRUN,
OR4N4, ZBTB21, ARMC12, IQCN, GPR27, SENP6, NOTCH1, EME2, CDKN2B, TRIM21, ZNF211, CIB3, UBA2, TRIM26, MYL4, PRDM15, CLEC3A, OR4Q3, OR6C2, ZXDA, PGK1, HBB, NCAPD3, SRRT, CLEC2B,
CD4, GPI, CLEC10A, SP100, CNTLN, KRTAP13-3, KRTAP6-2, NDRG1, PSG11, ACTR6, KIF23, FSCN1, FZR1, FCGR1BP, KATNIP, HSD17B10, MAP4, SMC1A, TPTE, ZNF248, XPO1, PCNT, RXRG, FOXN1, PGD,
TPSG1, SLURP1, SOX1, DOT1L, XRCC3, ACTG2, OTC, JOSD1, SMN1, RBMY1F, CACNA2D1, RAD54B, TUBGCP3, ALAS2, PRH2, CHAMP1, PSG6, COPS2, RAN, DYNC1H1, PCSK7, FBLL1, RABL2A, RABL2B, HPRT1,
MRI1, BOLL, SIAH2, GTF3C1, TBX10, FHIT, RFC3, CDC27, ACTA2, SCML1, ZXDB, AFF2, HLA-A, HLA-C, CCDC93, CCDC22, TSLIG3A, SEH1L, MTM1, ZNF397, NEDD1, DNAH12, DNAH14, HDAC9, POTEI,
DNAH8, NDP, SERPINB11, TOP3A, ACT, HDLBP, POTEF, RAD9A, C4BPB, CEP126, RGPD1, EVI2A, HNRNPDL, TTK, RBMY1J, CPAP, TBP, SAPCD2, SNW1, SKIL, GPR162, RECQL, GSTCD, HSF2, TRIM24,
SLC2A3, DNAH5, NUDCD2, HNRNPC, PMP22, CECR2, NDUFA8, STS, KCNA3, HMMR, UBE2I, TRIM49, NCAPG2, BCR, KRTAP24-1, PFKL, CNOT1, AR, STAC, TSPY1, WDHD1, CFI, MKRN1, MDC1, NUP37,
ETV6, SMN2, AHSG, UEVLD, SULT2B1, BMI1, RMDN2, PLD3, SEPSECS, CYBB, PRH1, CDC6, FAXDC2, RAB39B, VIL1, BCL6, LIX1, FEN1, GTF2H1, FAM167A, USE1, RACGAP1, PGR, H2AZ1, SRD5A3,
GLI1, PLPBP, PPP2R1B, KIF22, SETDB1, XG, SRSF2, DUOXA1, DNAH9, PDGFRB, HLA-E, MIR96, TPR, TPPP2, BACE1, CHAF1A, DEK, NIPA1, TMEM200C, TMEM200A, PHKB, APC, XRCC4, ESCO2, CTRB1,
STK31, ESCO1, MAP2, ABRA, SSR3, EXTL2, MMP21, SETDB2, RNF168, GSTZ1, CYFIP1, GALT, GGA2, KRTAP6-1, MAPT, ZSCAN1, SAMSN1, SUCO, LDHB, CDK5R1, CDC23, HOXD1, USP7, TFR2, SOX15,
BAGE2, TOP2B, TCP10L2, TCP10L3, TBX1, KCNJ11, GTSF1, RFC5, RFC4, FRG1, DDX12P, ADGRA2, PRKCQ, NUP43, TPI1, PLK4, RHOT2, CDC16, UBR5, HOXA9, CEP72, CPSF3, RBMY1A1, CEP57, GZF1,
MCM6, PIK3CA, HAT1, SIRT1, IDH1, TIMELESS, PEBP1, SLBP, TK1, GABRB3, RFC1, RPS4Y1, POLR2K, RNASE1, NCAPG, CYP2A13, ATP5F1C, GPT, KLRC1, BBOX1, CYP2F1, PARP3, SPATC1, SIAH1, UTY,
ITIH2, PIAS4, NUP133, OGG1, SMC4, CDC5L, MARS1, PHKA1, TRIM36, ZNF135, PARG, ACKR1, KIF21A, IFT38, TRIM39-RPP21, RARA, KRTAP8-1, SMARCA5, CUL3, MAP7D3, XRCC1, NOAZFP, PPFIBP1, EVI2B, GALK1,
SRR, HOXD13, HSP90AA1, NUDCD3, RFC2, CSF1R, HASPIN, ADA2, AK2, MAK16, TCOF1, DHFR, PAK3, FOXM1, MUS81, TEAD3, LUC7L, KCND3, CNR2, PCNA, CD34, VPS72, HBD, KMT5B, KLRD1,
CYP2A6, PSG2, TPP1, PTEN, PIGA, IFNB1, DCLRE1C, SNHG29, RXRB, MSH2, KLHL13, AFM, PSG8, PARS2, TRIM45, ALOXE3, PSMB1, ASPM, RBFOX1, KLHL9, C1QBP, PPP1CC, ZFP1, MPZ, ERMAP,
NMUR2, MCRS1, ESR1, CABLES1, KLRC2, SETD1A, PLA2G2A, ECT2, GLUD1, FANCD2, PIN1, DUX4L8, FAR1, MZF1, NF2, TRIM39, FGF19, EIF3C, PSG1, NASP, MTUS1, ISYNA1, CD101, ZBTB24, FSTL3,
DEFB104B, ASPH, UBE3A, FBXO5, GK, TUB, ZNF76, RANBP9, ERLIN2, CARS1, TEX14, HMCES, TRPM5
